Organism: Homo sapiens
Source: ChEA3 tissue library, brain
Content: genes co-expressed with the factor in samples of this tissue

Co-expressed genes (300):
PABPC1P5, RPL21P9, AC009299.5, IGDCC3, AC005094.2, AC073069.2, RPS15AP36, LTC4S, ASS1P12, TDGP1, RP11-452G18.2, RP11-621K7.1, NACA, RPL12, RPSA, RPL17, RPL10A, SPTLC1P1, RPL11, IRX3, PTTG3P, RPL32P33, RP11-261C10.7, CTB-63M22.1, BOD1L2,
SOX3, RPS7P4, RP11-156F23.2, RPL36, RPL7A, AC018738.2, RPL35A, SPTLC1P5, RPS2, AC000089.3, RPS12, RPS21, RP11-314A20.1, RPL13, RGMA, RPSAP40, GNAQP1, RP4-765C7.2, RPL24, HES5, RPL28, TMA7, HMGN2P40, RPS17, PIP4P1,
NACA2, FBL, CBX1, RPS13, SNRPC, RHOT1P1, ZNF90, PABPC1, RPL10AP2, RPS10, RACK1, RPS28, CTD-2248H3.1, SOX21, AC016739.2, FAU, AC006386.1, AC012005.1, RPS28P7, RP3-476K8.4, DBH, RPS12P5, RPL26, MACROH2A2, RPL23A,
NOP53, CTD-2287O16.1, POU3F2, NPM1P23, NME2, RPL23, DTX4, RPL38, BTF3, NACA4P, HNRNPA1P36, RPL27, FAM110A, EIF4BP7, EIF4EBP1, RP5-1014O16.1, GATC, RP3-445O10.1, RP11-5P18.11, RP5-1014O16.9, TRBV8-1, CHEK2P5, RP11-541H12.1, XGY1, USP9YP15,
AC015818.6, RPL7AP13, POLR2LP1, ELOCP15, ELOCP8, CTD-2008P7.7, RP11-109F19.1, CTD-2331H12.9, LL22NC03-48A11.14, DEFB130A, RP11-1236K1.1, AC005042.1, AC006499.9, AC008622.1, AC010518.2, AC011380.1, AC012363.1, AC016734.1, AC022210.1, AC026449.1, AC055866.1, AC063956.1, AC063956.2, AC069499.1, AC073130.2,
AC098784.1, AC104581.1, AC105009.1, AL135842.1, AL138751.1, AL158839.1, AL162426.1, AL356135.1, AP001888.1, CH17-184J24.5, CR759815.1, CR847794.1, CT476828.15, CT476828.7, CT476828.8, GU182339.12, GU182339.6, GU182343.5, GU182347.12, GU182352.6, GU182354.3, GU182354.5, GU182358.3, IGHD1-1, IGHD1-14,
IGHD1-20, IGHD1-26, IGHD1-7, IGHD1OR15-1A, IGHD1OR15-1B, IGHD2-15, IGHD2-2, IGHD2-21, IGHD2-8, IGHD3-16, IGHD3-22, IGHD3-3, IGHD3-9, IGHD4-11, IGHD4-17, IGHD4-23, IGHD4-4, IGHD4OR15-4A, IGHD4OR15-4B, IGHD5-12, IGHD5-18, IGHD5-24, IGHD5-5, IGHD5OR15-5A, IGHD5OR15-5B,
IGHD6-13, IGHD6-19, IGHD6-25, IGHD6-6, IGHD7-27, IGHVIII-22-2, MICG, NMTRS-TGA3-1, RP1-66C13.2, RP11-145M9.2, RP11-157B13.10, RP11-324E6.8, RP11-467N20.8, RP4-655C5.7, RP6-166C19.18, RP6-166C19.23, TEX28P1, TEX28P2, TRBD1, TRDD1, TRDD2, TRDD3, USP9YP24, VN1R105P, WI2-1043J20.1,
XXBAC-BCX105G6.11, ZNF736P12Y, IGHJ1P, GU182353.5, GU182355.5, IGLV3-30, IGHD2OR15-2A, IGHD2OR15-2B, ELOCP12, ELOCP6, GU182360.3, RP11-1437A8.2, TSPY18P, TSPY19P, RP11-564H18.1, RP11-395E19.5, RP11-586K12.7, RP11-349F21.1, KRT18P53, AC018902.1, SNRPGP7, AL049872.1, REXO1L9P, TSPY16P, CH17-184J24.3,
CH17-184J24.4, CH17-220P3.1, CH17-220P3.2, CH17-220P3.3, ELOCP35, AC007322.5, RP11-453N3.7, RP5-1021I20.7, RP11-468N14.3, IGKV2-36, TRBJ2-1, CTD-3216D2.4, RP11-651H2.1, MTND1P1, TSPY21P, RP11-552E4.4, RP11-434J24.3, IGHVII-67-1, RP11-163I18.2, IGLJ4, RP11-450H5.4, RP11-147B8.3, RP5-1014O16.10, RP6-166C19.17, RP6-166C19.20,
IGHVIII-26-1, AC009121.1, RP11-413N13.1, IGHVIII-67-3, IGHV3-65, IGHV1-14, RP11-366N18.5, AC010518.3, LL22NC03-102D1.16, RP11-790L1.3, USP9YP17, AC078974.2, ZYXP1, LCE3B, HSFY7P, HSFY8P, RP11-483E23.5, MTND2P3, RP11-56L13.6, RP11-373F14.1, RP11-100N3.2, RP11-736K12.1, IGHJ2P, CT47A6, IGKV2D-36,
IGKV2-4, RP11-726G23.6, RP11-443C10.3, RP5-905H7.4, RFPL4AP7, PRR20FP, IGHVII-65-1, RP11-390C19.1, RP11-467N20.11, IGHV1OR16-2, RP11-429G17.2, HSFY6P, IGLV3-17, KRTAP9-10P, RP11-726G23.3, DUX4L1, DUX4L2, DUX4L3, DUX4L5, DUX4L6, PLCE1P1, KRTAP9-11P, RP11-417P24.1, IGHV1-68, RP1-249C1.1

Transcription factor: PRDM12 (PR/SET domain 12)
